Gene set: NCIH2444 LUNG
Species: Homo sapiens
Database: Enrichr library Cancer Cell Line Encyclopedia
Set type: genes highly expressed in a cancer cell line relative to other lines
Resource: https://portals.broadinstitute.org/ccle/home

Genes (58):
- CSF3 (colony stimulating factor 3)
- KRTAP3-1 (keratin associated protein 3-1)
- NTNG1 (netrin G1)
- EPHB6 (EPH receptor B6)
- LIPG (lipase G, endothelial type)
- ZFAND2A (zinc finger AN1-type containing 2A)
- SLCO2A1 (solute carrier organic anion transporter family member 2A1)
- LOC645431
- LOC100507384 (uncharacterized LOC100507384)
- PRSS22 (serine protease 22)
- RND1 (Rho family GTPase 1)
- ADGRF5 (adhesion G protein-coupled receptor F5)
- GPR153 (G protein-coupled receptor 153)
- CCDC71L (coiled-coil domain containing 71 like)
- DTX2 (deltex E3 ubiquitin ligase 2)
- VGLL2 (vestigial like family member 2)
- LOC389458
- NRG3 (neuregulin 3)
- LOC441869
- HCG4 (HLA complex group 4)
- PGLYRP3 (peptidoglycan recognition protein 3)
- IL1B (interleukin 1 beta)
- LOC100049716
- IL11 (interleukin 11)
- FBXL14 (F-box and leucine rich repeat protein 14)
- LOC100289187
- TAC1 (tachykinin precursor 1)
- CAPN12 (calpain 12)
- CSF2 (colony stimulating factor 2)
- FNDC11 (fibronectin type III domain containing 11)
- ADAM8 (ADAM metallopeptidase domain 8)
- RNF39 (ring finger protein 39)
- LIMK1 (LIM domain kinase 1)
- ODAPH (odontogenesis associated phosphoprotein)
- CLSTN3 (calsyntenin 3)
- LRRN4 (leucine rich repeat neuronal 4)
- PRSS1 (serine protease 1)
- SPMIP8 (sperm microtubule inner protein 8)
- PTGS2 (prostaglandin-endoperoxide synthase 2)
- PIP (prolactin induced protein)
- ATP6V0D2 (ATPase H+ transporting V0 subunit d2)
- VNN3P (vanin 3, pseudogene)
- SAV1 (salvador family WW domain containing protein 1)
- ZC3H12A (zinc finger CCCH-type containing 12A)
- POLB (DNA polymerase beta)
- ACOXL (acyl-CoA oxidase like)
- CLDN10 (claudin 10)
- LOC100506431 (B2 RNA)
- LOC285954
- TNFSF11 (TNF superfamily member 11)
- VWA1 (von Willebrand factor A domain containing 1)
- ETNK2 (ethanolamine kinase 2)
- DPP9 (dipeptidyl peptidase 9)
- THBD (thrombomodulin)
- LOC100289495 (uncharacterized LOC100289495)
- JPH3 (junctophilin 3)
- RNASE1 (ribonuclease A family member 1, pancreatic)
- TLX3 (T cell leukemia homeobox 3)
